Autoinflammation with Episodic Fever and Lymphadenopathy
Rattus norvegicus, Rat Genome Database disease ontology annotations

An autosomal dominant immunologic disorder characterized by onset of recurrent episodes of unexplained fever beginning in early infancy. The episodes occur in a cyclic pattern with a frequency of every week or every few weeks and a duration of several days. Patients have accompanying lymphadenopathy and patient serum shows increased levels of inflammatory cytokines and chemokines, consistent with abnormal activation of the innate inflammatory system.

Identifier: DOID:9004604
Synonyms: AIEFL; CLEAVAGE-RESISTANT RIPK1-INDUCED AUTOINFLAMMATORY SYNDROME CRIA SYNDROME
Parent terms: is a Fever; is a Lymphadenopathy; is a Hereditary Autoinflammatory Diseases
Evidence codes: ISO sequence orthology

Genes annotated directly (1):
- Ripk1 (receptor interacting serine/threonine kinase 1): ISO from OMIM; ISO from ClinVar PMID:25741868
